# T‐B border reticular cell (TBRCs), Undefined

Organism: Mus musculus
Source: CellMarker 2.0
Tissue: Undefined
Condition: normal

Marker genes (2):
- Ccl19 (C-C motif chemokine ligand 19): experiment (PMID 34046914)
- Cxcl13 (C-X-C motif chemokine ligand 13): experiment (PMID 34046914)

Papers: Differentiation and activation of fibroblastic reticular cell. Immunological reviews 2021 (PMID 34046914)
